Conn's syndrome
Homo sapiens, Enrichr library Rare Diseases AutoRIF Gene Lists

Set type: genes associated with a disease
Resource: https://amp.pharm.mssm.edu/geneshot/

Genes (117):
ACCS, ACE, ADM, AGA, AGT, AGTR2, AIDA, AMN, ANG, APC, AQP2, ARC, ARMC5, ATP1A1, ATP2B3, AVP, BAD, BCR, BID, BOLL, BSND, CA2, CACNA1D, CACNA1H, CASR,
CAV1, CAV3, CBS, CD34, CETP, CFTR, CIC, CLC, CLCNKA, CLCNKB, CRH, CRP, CRY1, CRY2, CTNNB1, CTNS, CYP11A1, CYP11B1, CYP11B2, CYP17A1, DBP, DCT, DST, EGFR, F2,
FGF23, FH, FST, GAL, GAN, GLA, HMOX1, HP, HSD11B2, HSD3B1, HSD3B2, ICAM1, KCNJ1, KCNJ5, KCNK3, KCNK5, KCNK9, KIT, KL, KY, LGALS3, MAGED2, MAL, MARS1, MBP,
MEN1, MRAS, MTOR, NOS3, NOTO, NR4A2, NUCLEOLIN, OSR1, PAH, PAPPA, PIP, PKD2, POLE, POMC, PRKACA, PRKAR1A, PTGS2, PTH, PTS, REN, RHO, RHOA, SCNN1B, SGK1, SLC12A1,
SLC12A2, SLC12A3, SLC26A3, SLC9A3, SST, STAR, STRADA, TG, TGFB1, TNF, TNN, TRH, TYR, UMOD, VIP, WNK1, WNK4
